Trigeminal neurons
Homo sapiens, PanglaoDB

Organ: Brain
Germ layer: Ectoderm

Canonical markers (3):
- PIEZO2 (piezo type mechanosensitive ion channel component 2)
- SCN10A (sodium voltage-gated channel alpha subunit 10)
- VAMP1 (vesicle associated membrane protein 1)

Other markers (42):
ADD2, AHNAK2, ATL1, AVIL, CALCA, CALCB, CCDC92, CLGN, CPNE3, CREBRF, DGKH, DGKZ, DHCR24, ENTREP3, FGF13, FKBP1B, GCNT2, GDAP1, HSPB8, KCNAB2, NEFH, NEFM, NICN1, PARM1, PHF24,
PIRT, PPP1R1C, PRDM12, PRKX, PRPH, PRUNE2, RGS7BP, RUFY2, SCN7A, SCN9A, SLC17A6, SNCG, SYNM, TAC1, TLN2, VWA5A, ZDHHC2
